Organism: Saccharomyces cerevisiae S288C
Source: Saccharomyces Genome Database phenotype annotations

Genes whose perturbation gives this phenotype (1):
- REV1 (deoxycytidyl transferase): null, classical genetics, 2.8-fold decrease in the mutation frequency in oxidatively stressed cells PMID:32005731

Phenotype: mutation frequency: decreased (hydrogen peroxide)
Parent terms: is a mutation frequency: decreased
